# Leber Congenital Amaurosis

Organism: Homo sapiens
Source: Harmonizome dataset DisGeNET Gene-Disease Associations
Set type: disease
Association: gene-disease associations curated from genetic association studies
Measurement: genetic association by data aggregation from genome-wide association and other genetic association studies

A retinal disease that is characterized by nystagmus, sluggish or no pupillary responses, and severe vision loss or blindness. (Human Disease Ontology, DOID_14791)

Genes (89):
- PDE6A (phosphodiesterase 6A)
- AHI1 (Abelson helper integration site 1)
- PCYT1A (phosphate cytidylyltransferase 1A, choline)
- NUB1 (negative regulator of ubiquitin like proteins 1)
- GUCA1B (guanylate cyclase activator 1B)
- RPE65 (retinoid isomerohydrolase RPE65)
- GDF6 (growth differentiation factor 6)
- RP2 (RP2 activator of ARL3 GTPase)
- TUB (TUB bipartite transcription factor)
- CEP290 (centrosomal protein 290)
- MYO7A (myosin VIIA)
- PSMD13 (proteasome 26S subunit, non-ATPase 13)
- CDHR1 (cadherin related family member 1)
- GRK7 (G protein-coupled receptor kinase 7)
- NR2E3 (nuclear receptor subfamily 2 group E member 3)
- CILK1 (ciliogenesis associated kinase 1)
- SERPINF1 (serpin family F member 1)
- IMPDH1 (inosine monophosphate dehydrogenase 1)
- SPHK1 (sphingosine kinase 1)
- IFT38 (intraflagellar transport 38)
- EGF (epidermal growth factor)
- NINL (ninein like)
- ELOVL4 (ELOVL fatty acid elongase 4)
- CRB1 (crumbs cell polarity complex component 1)
- MEF2A (myocyte enhancer factor 2A)
- MERTK (MER proto-oncogene, tyrosine kinase)
- MEF2C (myocyte enhancer factor 2C)
- MT-ND4 (mitochondrially encoded NADH dehydrogenase 4)
- RGS9 (regulator of G protein signaling 9)
- ENO2 (enolase 2)
- TAP2 (transporter 2, ATP binding cassette subfamily B member)
- ZFYVE26 (zinc finger FYVE-type containing 26)
- LRAT (lecithin retinol acyltransferase)
- SYMPK (symplekin scaffold protein)
- IFT140 (intraflagellar transport 140)
- PDE6B (phosphodiesterase 6B)
- RPGR (retinitis pigmentosa GTPase regulator)
- CRB2 (crumbs cell polarity complex component 2)
- CNGA3 (cyclic nucleotide gated channel subunit alpha 3)
- PBK (PDZ binding kinase)
- RPGRIP1L (RPGRIP1 like)
- ABCA4 (ATP binding cassette subfamily A member 4)
- KCNJ13 (potassium inwardly rectifying channel subfamily J member 13)
- CABP4 (calcium binding protein 4)
- PRPH (peripherin)
- NRL (neural retina leucine zipper)
- RD3 (RD3 regulator of GUCY2D)
- GUCY2F (guanylate cyclase 2F, retinal)
- SLC7A14 (solute carrier family 7 member 14)
- MKS1 (MKS transition zone complex subunit 1)
- SP4 (Sp4 transcription factor)
- NMNAT1 (nicotinamide nucleotide adenylyltransferase 1)
- IMPG2 (interphotoreceptor matrix proteoglycan 2)
- SPATA7 (spermatogenesis associated 7)
- PRPH2 (peripherin 2)
- SLC19A2 (solute carrier family 19 member 2)
- CNTLN (centlein)
- PRPF8 (pre-mRNA processing factor 8)
- PNPLA6 (patatin like domain 6, lysophospholipase)
- FST (follistatin)
- RPGRIP1 (RPGR interacting protein 1)
- RDH12 (retinol dehydrogenase 12)
- PRDX6 (peroxiredoxin 6)
- GRM6 (glutamate metabotropic receptor 6)
- GUCA1A (guanylate cyclase activator 1A)
- GUCY2D (guanylate cyclase 2D, retinal)
- IQCB1 (IQ motif containing B1)
- TUBB4B (tubulin beta 4B class IVb)
- CLTA (clathrin light chain A)
- HSD17B6 (hydroxysteroid 17-beta dehydrogenase 6)
- GRK1 (G protein-coupled receptor kinase 1)
- OTX2 (orthodenticle homeobox 2)
- LCA5 (lebercilin LCA5)
- AIPL1 (AIP like 1 HSP90 co-chaperone)
- CRX (cone-rod homeobox)
- PALS1 (protein associated with LIN7 1, MAGUK p55 family member)
- USH2A (usherin)
- PTPRC (protein tyrosine phosphatase receptor type C)
- RPE (ribulose-5-phosphate-3-epimerase)
- CCT2 (chaperonin containing TCP1 subunit 2)
- USP45 (ubiquitin specific peptidase 45)
- LPCAT1 (lysophosphatidylcholine acyltransferase 1)
- BCL2 (BCL2 apoptosis regulator)
- GIGYF2 (GRB10 interacting GYF protein 2)
- SLC38A8 (solute carrier family 38 member 8)
- IMPG1 (interphotoreceptor matrix proteoglycan 1)
- ADH7 (alcohol dehydrogenase 7 (class IV), mu or sigma polypeptide)
- CNGB3 (cyclic nucleotide gated channel subunit beta 3)
- TULP1 (TUB like protein 1)

Link: https://www.disgenet.org/browser/0/1/0/C1837873
